Gene set: ribosomal large subunit binding
Species: Homo sapiens
Database: Harmonizome dataset GO Molecular Function Annotations 2025
Description: Interacting selectively and non-covalently with any part of the larger ribosomal subunit. (Gene Ontology, GO_0043023)
Link: http://amigo.geneontology.org/amigo/term/GO:0043023
Set type: molecular function
Association: gene-molecular function associations from curated gene annotations
Measurement: association by literature curation

Genes (16):
CPEB2, CPSF6, DHX33, EIF6, LTN1, MALSU1, MIURF, MPV17L2, MRRF, MTRES1, MTRFR, NDUFAB1, NEMF, NMD3, NPM1, RBM3
